# HOXB3 (homeobox B3)

Organism: Homo sapiens
Source: ChEA3 tissue library, pancreas
Content: genes co-expressed with the factor in samples of this tissue

Co-expressed genes (300):
HOXB5, HOXB4, HOXB6, TONSL, NFATC2IP, KLHL17, ATAD3B, GTPBP3, FBXL6, TMEM94, CPSF1, SLC29A2, SCRIB, FAAP100, ANKRD13B, KMT2B, PIDD1, SLC4A11, BRAT1, CAPN15, GGA3, LRRC14, AC093838.4, REXO1, DENND4B,
RHBDF2, ZMIZ2, SLFN13, UNKL, DHX34, RHBDF1, ARHGAP39, WDR90, ATXN2L, NDOR1, CCHCR1, ZNF707, SDHAP2, IQGAP3, SAMD10, RP11-22B23.1, ZDHHC8, TMEM44, FBF1, SIRT7, MIER2, DBF4B, SMPD4, C1orf159, DTX2,
MTA1, XYLT2, GET4, GLI4, USP21, DCAF15, JRK, STK25, RNF207, INTS1, DPP9, PIAS3, EPHA2, ANAPC2, NRBP2, ARHGAP27, TTC31, ADCK5, RHOT2, THBS3, PIF1, ARHGAP33, SPNS1, ZNF598, ZNF444,
ABCC10, PKD1P6, RCCD1, POLE, CLCN7, XRCC3, TBCD, SLC26A6, HSF1, PELP1, CAPN10, STK11, TAF1C, TTYH3, CORO6, ZNF335, CLCN2, PXN, KAT2A, SAPCD1, RECQL4, MGAT4B, NELFA, WDR27, TRMT1,
DAZAP1, SPIRE2, INPPL1, MUS81, NUP62, INPP5E, DDX11, PIEZO1, DGAT1, KMT5C, TBL3, TRAF4, PLCB3, PROSER3, INTS11, MYO18A, NCLN, KIFC2, ZNF316, MIIP, SIX5, TMEM259, DDX51, HGS, MT-ND4,
SEPTIN9, ENGASE, STK11IP, TNRC18, SLC19A1, KRI1, TNK2, SNAPC4, PPP1R16A, SCNN1D, FHOD1, MSH5, MAZ, PRRT2, GIGYF1, KHDC4, RNF215, TRABD, FAM111A, NFKB2, ADGRE5, MED24, E4F1, DVL1, MED25,
EME2, ATG4B, TAFAZZIN, TELO2, PRR22, MED15, CRAMP1, NEURL4, CNOT3, CDAN1, YJEFN3, SCAMP4, RP13-608F4.5, VARS2, APC2, TEPSIN, BOP1, SLC12A9, DUS1L, TEAD3, MSANTD2, SIM2, BICRA, RNF31, CACTIN,
TPCN1, QTGAL, FAM193B, ZFTRAF1, MROH1, DTX2P1, LZTS2, TRIM31, AGAP4, RHPN1, GRK2, CSNK1G2, RARG, OSBPL3, KIF18B, ANO8, MAST2, HOXC8, SPATA20, ZNF276, MROH6, RNF44, FANCA, GATD1, EHMT2,
MAPK8IP3, MORC2, RAB40C, FLYWCH1, MYO19, SPNS2, HRH1, NAPRT, TRPV1, SF3A2, TOP3B, TJAP1, ABHD16B, PRR12, NECAB3, MIGA2, UCKL1, RP11-496H1.1, ABHD11, POLD1, TRIM65, ACSF2, RFNG, TEDC1, LBHD1,
PABPC1L, HMGXB3, CHERP, SNX8, UPK3BP1, SOX13, ARFGAP1, TRIP10, HOXC6, DOCK6, SLC8B1, XAB2, AGAP6, TRIM11, HDAC10, LIME1, RECQL5, ATG2A, CCDC142, AHSA2P, PABPN1, STK36, WDR62, RTEL1, AFG3L1P,
RP11-274B21.4, GTF2IRD1, NADK, ZNF865, LRRC45, NR1H3, ACTMAP, FBXL19, EDC4, KIF7, DENND3, LZTR1, WDR24, CCNO, SIN3B, FBXL18, NAT9, PHRF1, OSBPL5, UBALD1, MYO1C, RFX1, CLUH, POLRMT, MAP2K7,
RTEL1-TNFRSF6B, LY6G5B, SPPL2B, SLC68A2P, ZNF579, AP5Z1, MNMIP1, TSC2, ARHGEF10, TNFRSF25, EML3, IGHMBP2, SLC75A1, RP11-274B21.3, SH2B1, RUSC1, TRMT2A, ADAMTSL5, CLK2, BRD9, ANKRD11, TSNARE1, AC009237.8, CDC37, CYBC1
